Organism: Homo sapiens
Source: Rat Genome Database disease ontology annotations
Evidence codes: EXP inferred from experiment; IAGP association of genotype and phenotype; IMP mutant phenotype; ISO sequence orthology; ISS sequence or structural similarity

Genes annotated directly (92):
- ACAN (aggrecan): IAGP from ClinVar PMID:25741868; ISO PMID:7920633
- ADAMTSL2 (ADAMTS like 2): EXP from CTD PMID:18677313
- AGRN (agrin): IAGP from ClinVar PMID:25741868
- ALPL (alkaline phosphatase, biomineralization associated): IAGP from ClinVar PMID:10679946; IAGP from ClinVar PMID:24022022
- ASCC1 (activating signal cointegrator 1 complex subunit 1): IAGP from ClinVar PMID:25741868
- B3GAT3 (beta-1,3-glucuronyltransferase 3): IAGP from ClinVar PMID:16815917
- BCL2 (BCL2 apoptosis regulator): EXP from CTD PMID:17954590
- BICD2 (BICD cargo adaptor 2): IAGP from ClinVar PMID:25741868
- BMPR1B (bone morphogenetic protein receptor type 1B): IAGP PMID:15805157; IAGP from ClinVar PMID:25741868
- CHRNB2 (cholinergic receptor nicotinic beta 2 subunit): IAGP from ClinVar PMID:26467025
- CHST3 (carbohydrate sulfotransferase 3): EXP from CTD PMID:30200136; IAGP from ClinVar | susceptibility, IAGP PMID:15215498
- COL10A1 (collagen type X alpha 1 chain): susceptibility, IAGP PMID:8004099
- COL11A1 (collagen type XI alpha 1 chain): EXP from CTD PMID:19638309; IAGP from ClinVar PMID:25741868; IAGP from ClinVar PMID:28492532
- COL11A2 (collagen type XI alpha 2 chain): susceptibility, IAGP PMID:10677296
- COL1A1 (collagen type I alpha 1 chain): IAGP from ClinVar; IAGP from ClinVar PMID:17078022; IAGP from ClinVar PMID:25741868
- COL1A2 (collagen type I alpha 2 chain): IAGP from ClinVar; IAGP from ClinVar PMID:17078022; IAGP from ClinVar PMID:21520333; 1 more
- COL2A1 (collagen type II alpha 1 chain): EXP from CTD PMID:8486375; IAGP from ClinVar; IAGP from ClinVar PMID:15054848; 5 more
- COL9A1 (collagen type IX alpha 1 chain): EXP from CTD PMID:11565064 | susceptibility, IAGP PMID:11565064
- COL9A2 (collagen type IX alpha 2 chain): susceptibility, IAGP PMID:8528240
- COL9A3 (collagen type IX alpha 3 chain): IAGP PMID:10090888; IAGP from ClinVar PMID:28492532
- COMP (cartilage oligomeric matrix protein): IAGP PMID:7670471; IAGP PMID:7670472
- CTSK (cathepsin K): IAGP from ClinVar PMID:10074491; IAGP from ClinVar PMID:24767306
- DLL3 (delta like canonical Notch ligand 3): EXP from CTD PMID:11146471
- DMRT2 (doublesex and mab-3 related transcription factor 2): IAGP from ClinVar PMID:25741868
- DYM (dymeclin): IAGP PMID:12491225; IAGP from ClinVar PMID:25741868
- DYNC2H1 (dynein cytoplasmic 2 heavy chain 1): IAGP from ClinVar PMID:23339108; IAGP from ClinVar PMID:25741868
- EHMT1 (euchromatic histone lysine methyltransferase 1): IAGP from ClinVar PMID:25741868
- EP300 (EP300 lysine acetyltransferase): IAGP from ClinVar PMID:25741868
- EVC2 (EvC ciliary complex subunit 2): IAGP from ClinVar PMID:17024374
- EXTL3 (exostosin like glycosyltransferase 3): IAGP from ClinVar PMID:25741868
- FAM111A (FAM111 trypsin like peptidase A): IAGP from ClinVar PMID:23684011
- FGFR3 (fibroblast growth factor receptor 3): IAGP from ClinVar PMID:10; IAGP from ClinVar PMID:10053006; IAGP from ClinVar PMID:10607835; 2 more
- FLNA (filamin A): EXP from CTD PMID:12612583; IAGP PMID:12612583; IAGP PMID:25755106
- FLNB (filamin B): IAGP PMID:14991055; IAGP from ClinVar PMID:16752402; IAGP PMID:16752402
- FLT1 (fms related receptor tyrosine kinase 1): EXP from CTD PMID:17954590
- GALNS (galactosamine (N-acetyl)-6-sulfatase): IAGP from ClinVar PMID:1522213; IAGP from ClinVar PMID:15235041
- GGCX (gamma-glutamyl carboxylase): IAGP from ClinVar PMID:18800149
- GLB1 (galactosidase beta 1): EXP from CTD PMID:817853
- GNAS (GNAS complex locus): IAGP from ClinVar; IAGP from ClinVar PMID:11784876
- GOLGB1 (golgin B1): ISO PMID:21851869
- HOXA11 (homeobox A11): EXP from CTD PMID:35253374
- HSPG2 (heparan sulfate proteoglycan 2): EXP from CTD PMID:10545953; IAGP from ClinVar; IAGP from ClinVar PMID:11279527; 3 more | susceptibility, IAGP PMID:11101850
- IFT172 (intraflagellar transport 172): IAGP from ClinVar PMID:25741868
- IFT74 (intraflagellar transport 74): IAGP from ClinVar PMID:28492532
- INPP5E (inositol polyphosphate-5-phosphatase E): IAGP from ClinVar PMID:15786477
- ITGA10 (integrin subunit alpha 10): ISO from OMIA PMID:24086591
- KDR (kinase insert domain receptor): EXP from CTD PMID:17954590
- KIF1A (kinesin family member 1A): IAGP from ClinVar PMID:25741868
- KIF22 (kinesin family member 22): IAGP from ClinVar; IAGP from ClinVar PMID:22152677
- KIF5B (kinesin family member 5B): IAGP from ClinVar PMID:25741868
- LIFR (LIF receptor subunit alpha): IAGP PMID:14740318
- LONP1 (lon peptidase 1, mitochondrial): IAGP from ClinVar PMID:25741868
- LRP5 (LDL receptor related protein 5): IAGP from ClinVar; IAGP from ClinVar PMID:12579474
- MATN3 (matrilin 3): IAGP PMID:11479597; IAGP PMID:15121775
- MBTPS2 (membrane bound transcription factor peptidase, site 2): IAGP from ClinVar PMID:28492532
- NOTCH2 (notch receptor 2): IAGP from ClinVar PMID:25741868
- OGT (O-linked N-acetylglucosamine (GlcNAc) transferase): IAGP from ClinVar PMID:25741868
- PAPSS2 (3'-phosphoadenosine 5'-phosphosulfate synthase 2): IAGP from ClinVar PMID:25741868
- PCNT (pericentrin): IAGP from ClinVar PMID:25741868
- PCYT1A (phosphate cytidylyltransferase 1A, choline): IAGP from ClinVar PMID:24387990
- POR (cytochrome p450 oxidoreductase): IAGP from ClinVar PMID:25741868
- PRMT7 (protein arginine methyltransferase 7): IAGP from ClinVar PMID:25741868
- PTDSS1 (phosphatidylserine synthase 1): IAGP from ClinVar PMID:28492532
- PTEN (phosphatase and tensin homolog): ISO PMID:18832389
- PTH1R (parathyroid hormone 1 receptor): susceptibility, IAGP PMID:8703170
- RAB33B (RAB33B, member RAS oncogene family): IAGP from ClinVar PMID:25741868
- RNU6ATAC (RNA, U6atac small nuclear): IAGP from ClinVar PMID:38484052
- RPL13 (ribosomal protein L13): IAGP from ClinVar PMID:23956136
- RYR1 (ryanodine receptor 1): ISO PMID:32619649
- SATB2 (SATB homeobox 2): IAGP from ClinVar PMID:25356970
- SCN4A (sodium voltage-gated channel alpha subunit 4): IAGP from ClinVar PMID:1310898
- SEC24D (SEC24 homolog D, COPII component): IAGP from ClinVar; IAGP from ClinVar PMID:16199547
- SFRP4 (secreted frizzled related protein 4): IAGP from ClinVar PMID:25741868
- SLC26A2 (solute carrier family 26 member 2): IAGP from ClinVar; IAGP from ClinVar PMID:10465113; IAGP from ClinVar PMID:10482955; 8 more
- SOST (sclerostin): EXP from CTD
- TAPT1 (transmembrane anterior posterior transformation 1): IAGP from ClinVar PMID:25741868
- TBX6 (T-box transcription factor 6): IAGP from ClinVar PMID:28492532
- TGFB1 (transforming growth factor beta 1): IAGP from ClinVar PMID:10973241 | susceptibility, IAGP PMID:10973241
- TGFB2 (transforming growth factor beta 2): ISO PMID:17366323
- TGFBR1 (transforming growth factor beta receptor 1): ISO PMID:17366323
- TMCO1 (transmembrane and coiled-coil domains 1): IAGP from ClinVar PMID:20018682
- TNFRSF13B (TNF receptor superfamily member 13B): IAGP from ClinVar PMID:16007086
- TONSL (tonsoku like, DNA repair protein): IAGP from ClinVar PMID:25741868
- TP63 (tumor protein p63): IAGP from ClinVar PMID:25741868
- TRAPPC2 (trafficking protein particle complex subunit 2): EXP from CTD
- TRIP11 (thyroid hormone receptor interactor 11): IAGP from ClinVar; IAGP from ClinVar PMID:25741868; IAGP from ClinVar PMID:28492532
- TRPM4 (transient receptor potential cation channel subfamily M member 4): IAGP from ClinVar PMID:21887725
- TRPS1 (transcriptional repressor GATA binding 1): IAGP PMID:10615131
- TRPV4 (transient receptor potential cation channel subfamily V member 4): EXP from CTD PMID:18587396; IAGP from ClinVar; IAGP from ClinVar PMID:10463355; 7 more
- TRPV6 (transient receptor potential cation channel subfamily V member 6): IAGP from ClinVar PMID:25741868
- VEGFA (vascular endothelial growth factor A): EXP from CTD PMID:24235232
- WHRN (whirlin): IAGP from ClinVar PMID:21569298

Genes annotated directly: IAGP from ClinVar (18):
ALX4 ASH1L COL27A1 COPB1 FGD1 HNRNPU IGF1R IHH KMT2C MAGEL2 PBX1 PUF60 RMRP SMARCAL1 SOX9 TOMM7 TSC1 WDR35

Genes annotated directly: ISS from MouseDO (4):
ATF2 NPPC RNF146 MIR140

Further genes annotated to more specific terms (267):
A4GALT, ABCC9, AC109446.2, ACP5, ACVR2A, ACVR2B, AFF3, AGPS, AIFM1, ANK2, ANKRD36, ANO5, ARID1A, ARMC9, ARSL, AUTS2, AXIN2, B3GALT6, B4GALT7, BAG3, BAX, BCKDK, BGN, BMP1, BMP2,
BNIP1, BPNT2, C2CD3, CACNA1A, CANT1, CBFB, CCDC134, CCN2, CCN6, CDKAL1, CDKN1C, CDKN2A, CEBPB, CEP120, CEP290, CFAP410, CHST11, CILK1, CNP, COG4, COL5A2, CREB3L1, CRTAP, CSF1R, CUL9,
CWC27, DDR2, DDRGK1, DLX6, DNAJC21, DONSON, DYNC1H1, DYNC2I1, DYNC2I2, DYNC2LI1, DYNLT2B, EBF3, EBP, EFL1, EIF2AK3, EIF2B2, EIF4A3, ERI1, EVC, EXOC6B, EXT1, EXT2, FANCM, FAR1, FAS,
FBN1, FGF4, FGFR1, FGFR2, FIG4, FKBP10, FLVCR1, FN1, FOS, FRMPD4, FUZ, FZD2, GATA4, GATAD2B, GBE1, GDF5, GET4, GNPAT, GPC6, GPX4, GRK2, GZF1, HAPLN1, HDAC6, HHAT,
IARS2, IDH1, IDH2, IFITM5, IFT140, IFT43, IFT52, IFT54, IFT80, IFT81, IFT88, IGF1, IGFBP3, IL6ST, INPPL1, INTU, KANSL1, KCNJ8, KDELR2, KDM4C, KDM6A, KIAA0586, KIAA0753, KIF15, KIF24,
KIF7, KRTCAP3, KYNU, LBR, LMBR1, LOC107988032, LOC126806174, LOC126862586, LRRC8C, LRRK1, LTBP3, MAP2K2, MAP3K7, MAPK1, MBTPS1, MDM2, MED23, MESD, MIA3, MITF, MMP13, MMP9, MSX2, MT-TV, MTAP,
MYH11, MYH7, MYMK, MYMX, NANS, NBAS, NDE1, NEK1, NF1, NFATC2, NKX3-2, NMNAT1, NOP10, NPR2, NSDHL, OFD1, OTOA, P3H1, P4HB, PAM16, PDE4D, PEX1, PEX5, PEX7, PHLDB1,
PIK3CA, PISD, PLCB3, PLCB4, PLOD2, PLS3, POLE, POLR1A, POLR3K, POP1, PPIB, PRKAR1A, PRKG2, PSTPIP2, PTCH1, PTHLH, PTPN11, RAB34, RBM10, RECQL4, RIT1, RMP64, RNU4ATAC, RSPRY1, RUNX2,
RYBP, RYR2, SALL1, SBDS, SCN1A, SCN1B, SDR42E1, SERPINF1, SERPINH1, SERPINI2, SET, SETBP1, SFTPC, SGMS2, SH3BP2, SH3PXD2B, SHOX, SHOX2, SIK3, SLC10A7, SLC13A1, SLC35B2, SLC35D1, SLC39A13, SLTM,
SMAD2, SMAD4, SMARCAD1, SMPD3, SNRPB, SNX22, SOX11, SP7, SPARC, SPRED2, SRP19, SRP54, SUCO, TBCE, TBCK, TBX1, TBXAS1, TENT5A, TFRC, TGDS, THOC2, TMEM38B, TNF, TP53, TREM2,
TRIM37, TRIM59-IFT80, TRIO, TSLIG3C, TTC21B, TYROBP, UFSP2, VAC14, WAC, WDR19, WNT1, WNT7A, XYLT1, XYLT2, YARS2, YWHAZ, ZBTB20

Disease: osteochondrodysplasia
A bone development disease that results in defective development of cartilage or bone.
Identifier: DOID:2256
Synonyms: cartilage development disorder; chondrodystrophic myotonia; chondrodystrophy; congenital anomaly of cartilage; late onset spondyloepiphyseal dysplasia; late spondyloepiphyseal dysplasia
Parent terms: is a bone development disease; is a cartilage disease
Child terms with annotated genes: campomelic dysplasia (1); asphyxiating thoracic dystrophy (46); acheiropody (1); acrocapitofemoral dysplasia (1); atelosteogenesis (2); Boomerang dysplasia (1); brachyolmia (2); schneckenbecken dysplasia (1); IMAGe syndrome (1); Maffucci syndrome (4); omodysplasia (2); hypoparathyroidism-retardation-dysmorphism syndrome (1); chondrodysplasia Blomstrand type (2); Desbuquois dysplasia (3); fibrochondrogenesis (2); hypertrichotic osteochondrodysplasia Cantu type (2); chondrodysplasia-pseudohermaphroditism syndrome (1); Leri-Weill dyschondrosteosis (2); Miura type epiphyseal chondrodysplasia (1); hypomyelinating leukodystrophy 26 (1); metaphyseal dysplasia (18); otospondylomegaepiphyseal dysplasia, autosomal recessive (2); spondyloepimetaphyseal dysplasia (28); pycnodysostosis (2); hypochondroplasia (1); achondrogenesis (3); hypochondrogenesis (1); Kniest dysplasia (1); pseudoachondroplasia (2); acromesomelic dysplasia (9); diaphyseal medullary stenosis with malignant fibrous histiocytoma (1); calvarial doughnut lesions with bone fragility (1); Ehlers-Danlos syndrome spondylodysplastic type 3 (2); microcephaly, short stature, and limb abnormalities (1); microcephaly-micromelia syndrome (1); progressive pseudorheumatoid arthropathy of childhood (1); Schwartz-Jampel syndrome 1 (1); Silverman-Handmaker type dyssegmental dysplasia (1); Wolcott-Rallison syndrome (1); acromicric dysplasia (5); CODAS syndrome (1); Beukes hip dysplasia (1); Marshall syndrome (1); metaphyseal dysplasia-maxillary hypoplasia-brachydactyly syndrome (1); osteoglophonic dysplasia (1); parastremmatic dwarfism (1); Greenberg dysplasia (1); Saul-Wilson syndrome (1); Eiken syndrome (1); otopalatodigital syndrome spectrum disorder (5); terminal osseous dysplasia (1); Schinzel type phocomelia (1); spondyloperipheral dysplasia (1); chondrodysplasia with joint dislocations gPAPP type (1); Ghosal hematodiaphyseal syndrome (1); spondyloepiphyseal dysplasia (15); spondylometaphyseal dysplasia (17); osteogenesis imperfecta (43); Ellis-Van Creveld syndrome (11); multiple epiphyseal dysplasia (12)
